Organism: Saccharomyces cerevisiae S288C
Source: Saccharomyces Genome Database phenotype annotations

Genes whose perturbation gives this phenotype (4):
- CDC23 (anaphase promoting complex subunit CDC23): conditional, classical genetics, asynchronous population | elevated temperature (37°C), 10% of the total population arrest in telophase, the remaining cells arrest in metaphase; broken spi PMID:7736579
- TEM1 (Ras family GTPase TEM1): conditional, classical genetics, elevated temperature (37°C) PMID:7935462
- CDC15 (serine/threonine protein kinase CDC15): conditional, classical genetics, nonpermissive temperature (37°C), cells ceased growth, with more than 90% of cells large-budded PMID:8668128; conditional, classical genetics, elevated temperature (37°C) PMID:8491189
- CDC5 (polo kinase CDC5): repressible, classical genetics PMID:14551257; conditional, classical genetics, elevated temperature (34°C) PMID:25454593

Phenotype: cell cycle progression in telophase: arrested
Progression of cells through telophase, the last of the stages of mitosis during M phase of the mitotic cell cycle.
